Organism: Homo sapiens
Source: miEAA, KEGG mature (part 2 of 2)

microRNAs, continued:
hsa-miR-642a-5p hsa-let-7d-5p hsa-miR-936 hsa-miR-6840-3p hsa-miR-5588-3p hsa-miR-4658 hsa-miR-302d-5p hsa-miR-6081 hsa-miR-202-3p hsa-miR-129-1-3p hsa-miR-1252-3p hsa-miR-3128 hsa-miR-1224-3p hsa-miR-128-3p hsa-miR-3140-3p hsa-miR-504-5p hsa-miR-134-5p hsa-miR-7152-5p hsa-miR-4294 hsa-miR-5001-5p hsa-miR-3678-3p hsa-miR-499a-3p hsa-miR-625-3p hsa-miR-7977 hsa-miR-6726-5p
hsa-miR-885-5p hsa-miR-4418 hsa-miR-4790-5p hsa-miR-6816-3p hsa-miR-181a-5p hsa-miR-6747-3p hsa-miR-6823-3p hsa-miR-1225-3p hsa-miR-1288-3p hsa-miR-6869-5p hsa-miR-5571-5p hsa-miR-1299 hsa-miR-149-5p hsa-miR-8058 hsa-miR-4723-5p hsa-miR-876-3p hsa-miR-1825 hsa-miR-5691 hsa-miR-7705 hsa-miR-4723-3p hsa-miR-892c-3p hsa-miR-302b-5p hsa-miR-4518 hsa-miR-92b-5p hsa-miR-187-5p
hsa-miR-889-5p hsa-miR-577 hsa-miR-1261 hsa-miR-6837-5p hsa-miR-298 hsa-miR-3925-5p hsa-miR-26a-5p hsa-miR-4739 hsa-miR-8066 hsa-miR-186-5p hsa-miR-569 hsa-miR-378c hsa-miR-148b-3p hsa-miR-643 hsa-miR-4713-3p hsa-miR-4693-3p hsa-miR-6504-3p hsa-miR-3675-3p hsa-miR-3158-3p hsa-miR-548h-5p hsa-miR-30e-3p hsa-miR-519b-3p hsa-miR-548ar-5p hsa-miR-494-3p hsa-miR-708-5p
hsa-miR-3141 hsa-miR-4275 hsa-miR-520g-5p hsa-miR-3162-3p hsa-miR-6865-3p hsa-miR-3120-5p hsa-miR-4793-3p hsa-miR-7515 hsa-miR-4776-5p hsa-miR-4774-5p hsa-miR-449c-5p hsa-miR-1279 hsa-miR-301a-3p hsa-miR-1304-5p hsa-miR-9-3p hsa-miR-1197 hsa-miR-664b-5p hsa-miR-6777-3p hsa-miR-3659 hsa-miR-106a-3p hsa-miR-451b hsa-miR-20a-5p hsa-miR-4757-5p hsa-miR-99a-5p hsa-miR-370-5p
hsa-miR-6511a-3p hsa-miR-4656 hsa-miR-4436a hsa-miR-4477a hsa-miR-548v hsa-miR-4742-3p hsa-miR-6515-3p hsa-miR-1468-3p hsa-miR-5193 hsa-miR-6826-5p hsa-miR-548ab hsa-miR-3911 hsa-miR-4650-5p hsa-miR-6733-3p hsa-miR-135b-3p hsa-miR-548x-3p hsa-miR-636 hsa-miR-2355-3p hsa-miR-203b-5p hsa-miR-5588-5p hsa-miR-195-3p hsa-miR-4666a-3p hsa-miR-4757-3p hsa-miR-519e-5p hsa-miR-567
hsa-miR-6787-5p hsa-miR-323a-3p hsa-miR-629-3p hsa-miR-6508-5p hsa-miR-4502 hsa-miR-3161 hsa-miR-519a-3p hsa-miR-7155-5p hsa-miR-212-3p hsa-miR-8068 hsa-miR-6842-5p hsa-miR-6792-3p hsa-miR-5585-3p hsa-miR-659-5p hsa-miR-5192 hsa-miR-4511 hsa-miR-3169 hsa-miR-5008-3p hsa-miR-6875-5p hsa-miR-4745-5p hsa-miR-6806-3p hsa-miR-3918 hsa-miR-4680-5p hsa-miR-4708-5p hsa-miR-506-3p
hsa-miR-3065-3p hsa-miR-101-5p hsa-miR-6888-3p hsa-miR-7704 hsa-miR-1912-3p hsa-miR-589-5p hsa-miR-4492 hsa-miR-135a-5p hsa-miR-670-5p hsa-miR-6133 hsa-miR-3152-3p hsa-miR-548f-5p hsa-miR-219a-2-3p hsa-miR-887-3p hsa-miR-34a-3p hsa-miR-4758-5p hsa-miR-3115 hsa-miR-4316 hsa-miR-378j hsa-miR-6732-3p hsa-miR-6512-5p hsa-miR-3192-5p hsa-miR-4772-3p hsa-miR-3649 hsa-miR-4638-5p
hsa-miR-2114-3p hsa-miR-4528 hsa-miR-937-5p hsa-miR-548g-5p hsa-miR-4721 hsa-miR-432-3p hsa-miR-495-3p hsa-miR-204-3p hsa-miR-4755-3p hsa-miR-6830-5p hsa-miR-367-5p hsa-miR-3910 hsa-miR-4714-3p hsa-miR-4451 hsa-miR-1255b-5p hsa-miR-4746-3p hsa-miR-6846-5p hsa-miR-4760-3p hsa-miR-1303 hsa-miR-25-3p hsa-miR-4276 hsa-miR-4650-3p hsa-miR-6895-3p hsa-miR-7973 hsa-miR-4673
hsa-miR-518c-5p hsa-miR-218-5p hsa-miR-7152-3p hsa-miR-4696 hsa-miR-5694 hsa-miR-8074 hsa-miR-7112-3p hsa-miR-4488 hsa-miR-1470 hsa-miR-4719 hsa-miR-214-3p hsa-miR-3160-3p hsa-miR-154-3p hsa-miR-6513-5p hsa-miR-1237-5p hsa-miR-512-3p hsa-miR-5695 hsa-miR-4712-3p hsa-miR-6803-3p hsa-miR-7157-5p hsa-miR-658 hsa-miR-4715-3p hsa-miR-381-3p hsa-miR-4295 hsa-miR-492
hsa-miR-509-5p hsa-miR-411-3p hsa-miR-758-5p hsa-miR-4311 hsa-miR-4640-3p hsa-miR-1265 hsa-miR-4481 hsa-miR-630 hsa-miR-4292 hsa-miR-222-3p hsa-miR-383-5p hsa-miR-4527 hsa-miR-6815-5p hsa-miR-1226-5p hsa-miR-200a-5p hsa-miR-4436b-3p hsa-miR-6859-3p hsa-miR-6074 hsa-miR-4764-5p hsa-miR-3188 hsa-miR-638 hsa-miR-2355-5p hsa-miR-219a-1-3p hsa-miR-5692b hsa-miR-6831-5p
hsa-miR-129-5p hsa-miR-4803 hsa-miR-5007-3p hsa-miR-3134 hsa-miR-3126-5p hsa-miR-1911-3p hsa-miR-4436b-5p hsa-miR-513c-3p hsa-miR-6771-3p hsa-miR-3154 hsa-miR-6757-3p hsa-miR-3123 hsa-miR-4716-3p hsa-miR-548as-3p hsa-miR-545-3p hsa-miR-5002-5p hsa-miR-5011-3p hsa-miR-8075 hsa-miR-6832-3p hsa-miR-4799-3p hsa-miR-4534 hsa-miR-6739-5p hsa-miR-330-3p hsa-miR-296-3p hsa-miR-665
hsa-miR-516a-5p hsa-miR-1305 hsa-miR-3973 hsa-miR-378d hsa-miR-6749-3p hsa-let-7a-5p hsa-miR-4662a-5p hsa-miR-423-5p hsa-let-7e-5p hsa-miR-627-3p hsa-miR-758-3p hsa-miR-6832-5p hsa-miR-3064-3p hsa-miR-340-5p hsa-miR-6882-5p hsa-miR-5584-5p hsa-miR-3064-5p hsa-miR-3116 hsa-miR-612 hsa-miR-3609 hsa-miR-6761-5p hsa-miR-5007-5p hsa-miR-17-5p hsa-miR-421 hsa-miR-4524a-5p
hsa-miR-545-5p hsa-miR-4731-5p hsa-miR-208a-3p hsa-miR-20b-3p hsa-miR-873-5p hsa-miR-365a-3p hsa-miR-875-3p hsa-miR-22-5p hsa-miR-4524b-5p hsa-miR-3916 hsa-miR-17-3p hsa-miR-4660 hsa-miR-589-3p hsa-miR-200c-3p hsa-miR-6132 hsa-miR-345-3p hsa-miR-374c-5p hsa-miR-376a-3p hsa-miR-92a-3p hsa-miR-6770-5p hsa-miR-4649-3p hsa-miR-624-5p hsa-miR-32-3p hsa-miR-1199-3p hsa-miR-96-5p
hsa-miR-1908-5p hsa-miR-425-5p hsa-miR-628-3p hsa-miR-4646-5p hsa-miR-4691-5p hsa-miR-7854-3p hsa-miR-5189-3p hsa-miR-7110-5p hsa-miR-4735-5p hsa-miR-5579-3p hsa-miR-548aa hsa-miR-424-5p hsa-miR-6828-3p hsa-miR-512-5p hsa-miR-7706 hsa-miR-5190 hsa-miR-3180-5p hsa-miR-4420 hsa-miR-6818-5p hsa-miR-8081 hsa-miR-4516 hsa-miR-6504-5p hsa-miR-4693-5p hsa-miR-4780 hsa-miR-127-5p
hsa-miR-3157-5p hsa-miR-188-3p hsa-miR-2392 hsa-miR-3650 hsa-miR-33b-5p hsa-miR-450b-3p hsa-miR-204-5p hsa-miR-3672 hsa-miR-30b-5p hsa-miR-6769b-3p hsa-miR-6884-3p hsa-miR-634 hsa-miR-2115-3p hsa-miR-4700-3p hsa-miR-4789-3p hsa-miR-449b-3p hsa-miR-1322 hsa-miR-4647 hsa-miR-4715-5p hsa-miR-556-5p hsa-miR-8069 hsa-miR-1180-5p hsa-miR-1183 hsa-miR-200b-3p hsa-miR-6787-3p
hsa-miR-6756-5p hsa-miR-372-5p hsa-miR-6851-3p hsa-miR-548at-3p hsa-miR-133a-3p hsa-miR-378f hsa-miR-3179 hsa-miR-4676-5p hsa-miR-128-1-5p hsa-miR-7109-5p hsa-miR-550a-3p hsa-miR-371b-5p hsa-miR-485-3p hsa-miR-4639-3p hsa-miR-549a-3p hsa-miR-7106-5p hsa-miR-6849-5p hsa-miR-526a-5p hsa-miR-6825-5p hsa-miR-548ae-5p hsa-miR-486-3p hsa-miR-199a-5p hsa-miR-6745 hsa-miR-6749-5p hsa-miR-4681
hsa-miR-663b hsa-let-7g-3p hsa-miR-4745-3p hsa-miR-6875-3p hsa-miR-1343-5p hsa-miR-6768-3p hsa-miR-505-3p hsa-miR-4524b-3p hsa-miR-6799-5p hsa-miR-3121-5p hsa-miR-455-3p hsa-miR-652-5p hsa-miR-2909 hsa-miR-6867-5p hsa-miR-4707-5p hsa-miR-138-1-3p hsa-miR-7109-3p hsa-miR-6784-5p hsa-miR-548an hsa-miR-7845-5p hsa-miR-5584-3p hsa-miR-6780b-5p hsa-miR-6890-5p hsa-miR-4703-5p hsa-miR-4740-3p
hsa-miR-144-5p hsa-miR-338-5p hsa-miR-490-3p hsa-miR-1255a hsa-miR-5699-5p hsa-miR-5690 hsa-miR-6073 hsa-miR-5000-3p hsa-miR-4329 hsa-miR-19b-3p hsa-miR-144-3p hsa-miR-1271-5p hsa-miR-1275 hsa-miR-4522 hsa-miR-6784-3p hsa-miR-544b hsa-miR-514b-3p hsa-miR-3689c hsa-miR-504-3p hsa-miR-767-5p hsa-miR-3660 hsa-miR-4458 hsa-miR-3620-5p hsa-miR-5581-3p hsa-miR-7849-3p
hsa-miR-497-5p hsa-miR-6828-5p hsa-miR-519c-3p hsa-miR-1258 hsa-miR-141-3p hsa-miR-4447 hsa-miR-5787 hsa-miR-4322 hsa-miR-769-3p hsa-miR-301a-5p hsa-miR-6088 hsa-miR-6879-3p hsa-miR-4774-3p hsa-miR-4480 hsa-miR-4685-3p hsa-miR-6795-5p hsa-miR-130a-3p hsa-miR-4433b-5p hsa-miR-6815-3p hsa-miR-519d-5p hsa-miR-4325 hsa-miR-6808-5p hsa-miR-6827-3p hsa-miR-8054 hsa-miR-500b-5p
hsa-miR-3529-3p hsa-miR-6810-5p hsa-miR-3617-5p hsa-let-7b-3p hsa-miR-19a-5p hsa-miR-522-5p hsa-miR-373-5p hsa-miR-3177-5p hsa-miR-5006-3p hsa-miR-5011-5p hsa-miR-3183 hsa-miR-3907 hsa-miR-7154-3p hsa-miR-26b-5p hsa-miR-4423-5p hsa-miR-6792-5p hsa-miR-6868-3p hsa-miR-6780a-3p hsa-miR-5194 hsa-miR-4709-3p hsa-miR-548ax hsa-miR-6887-5p hsa-miR-520c-5p hsa-miR-124-5p hsa-miR-6866-3p
hsa-miR-6884-5p hsa-miR-4717-3p hsa-miR-4727-5p hsa-miR-1243 hsa-miR-3155a hsa-miR-3689b-3p hsa-miR-944 hsa-miR-4262 hsa-miR-6813-3p hsa-miR-5580-5p hsa-miR-18a-3p hsa-miR-6893-3p hsa-miR-656-3p hsa-miR-3190-5p hsa-miR-140-3p hsa-miR-3182 hsa-miR-1228-3p hsa-miR-326 hsa-miR-3929 hsa-miR-1206 hsa-miR-650 hsa-miR-6871-3p hsa-miR-3619-3p hsa-miR-4280 hsa-miR-361-5p
hsa-miR-4421 hsa-miR-139-5p hsa-miR-4256 hsa-miR-498-5p hsa-miR-26b-3p hsa-miR-548m hsa-miR-491-3p hsa-miR-384 hsa-miR-4428 hsa-miR-3681-5p hsa-miR-374a-5p hsa-miR-10b-3p hsa-miR-661 hsa-miR-199a-3p hsa-miR-28-3p hsa-miR-1234-3p hsa-miR-5195-5p hsa-miR-4762-5p hsa-miR-548b-5p hsa-miR-187-3p hsa-miR-5701 hsa-miR-3922-3p hsa-miR-6737-5p hsa-miR-4704-5p hsa-miR-374b-3p
hsa-miR-8085 hsa-miR-3130-5p hsa-miR-302c-3p hsa-miR-4439 hsa-miR-1276 hsa-miR-3137 hsa-miR-520f-5p hsa-miR-6778-5p hsa-miR-376b-5p hsa-miR-432-5p hsa-miR-3191-5p hsa-miR-548t-3p hsa-miR-1295b-5p hsa-miR-125b-5p hsa-miR-2276-3p hsa-miR-8080 hsa-miR-3605-5p hsa-miR-1193 hsa-miR-374b-5p hsa-miR-4324 hsa-miR-516b-5p hsa-miR-1827 hsa-miR-5047 hsa-miR-616-3p hsa-miR-361-3p
hsa-miR-3646 hsa-miR-4266 hsa-miR-8089 hsa-miR-3144-3p hsa-miR-4512 hsa-miR-1253 hsa-miR-4770 hsa-miR-4485-5p hsa-miR-6728-5p hsa-miR-548w hsa-miR-6785-5p hsa-miR-4665-5p hsa-miR-6721-5p hsa-miR-4320 hsa-miR-744-3p hsa-miR-519c-5p hsa-miR-4426 hsa-miR-6730-3p hsa-miR-4454 hsa-miR-574-5p hsa-miR-6740-5p hsa-miR-4768-5p hsa-miR-219b-5p hsa-miR-6845-3p hsa-miR-3614-3p
hsa-miR-599 hsa-miR-4531 hsa-miR-548ak hsa-miR-100-3p hsa-miR-532-3p hsa-miR-4777-3p hsa-miR-148b-5p hsa-miR-6811-3p hsa-miR-409-3p hsa-miR-891a-3p hsa-miR-302a-5p hsa-miR-3688-5p hsa-miR-378a-5p hsa-miR-181a-2-3p hsa-miR-8067 hsa-miR-6841-3p hsa-miR-524-5p hsa-miR-4664-5p hsa-miR-6763-3p hsa-miR-7156-5p hsa-miR-4310 hsa-miR-1244 hsa-miR-548j-5p hsa-miR-4441 hsa-miR-374c-3p
hsa-miR-4273 hsa-miR-1179 hsa-miR-1587 hsa-miR-6849-3p hsa-miR-548n hsa-miR-216b-3p hsa-miR-4517 hsa-miR-3158-5p hsa-miR-571 hsa-miR-548c-3p hsa-miR-29b-3p hsa-miR-1185-2-3p hsa-miR-605-5p hsa-miR-6843-3p hsa-miR-8060 hsa-miR-6868-5p hsa-miR-493-3p hsa-miR-6756-3p hsa-miR-6500-3p hsa-miR-6852-5p hsa-miR-4254 hsa-miR-4433b-3p hsa-miR-6735-3p hsa-miR-5681b hsa-miR-4795-3p
hsa-miR-4685-5p hsa-miR-6864-5p hsa-miR-744-5p hsa-miR-576-5p hsa-miR-4290 hsa-miR-585-3p hsa-miR-4782-3p hsa-miR-4662b hsa-miR-4691-3p hsa-miR-1200 hsa-miR-4758-3p hsa-miR-16-5p hsa-miR-4448 hsa-miR-3125 hsa-miR-548i hsa-miR-7856-5p hsa-miR-597-5p hsa-miR-6760-5p hsa-miR-873-3p hsa-let-7c-3p hsa-miR-328-5p hsa-miR-518d-5p hsa-miR-205-3p hsa-miR-1224-5p hsa-miR-5587-5p
hsa-miR-5591-3p hsa-miR-520a-5p hsa-miR-3155b hsa-miR-4690-3p hsa-miR-3122 hsa-miR-6724-5p hsa-miR-299-5p hsa-miR-4756-5p hsa-miR-4684-5p hsa-miR-4472 hsa-miR-196b-5p hsa-miR-2276-5p hsa-miR-520h hsa-miR-5692a hsa-miR-508-5p hsa-miR-675-5p hsa-miR-4648 hsa-miR-140-5p hsa-miR-3680-3p hsa-miR-19a-3p hsa-miR-568 hsa-miR-454-5p hsa-miR-1281 hsa-miR-518e-5p hsa-miR-5093
hsa-miR-4689 hsa-miR-122-5p hsa-miR-5693 hsa-miR-30d-3p hsa-miR-1250-5p hsa-miR-3667-3p hsa-miR-3928-3p hsa-miR-7-2-3p hsa-miR-3942-5p hsa-miR-935 hsa-miR-3184-5p hsa-miR-6800-5p hsa-miR-1537-5p hsa-miR-4653-5p hsa-miR-3940-5p hsa-miR-371a-3p hsa-miR-4781-3p hsa-miR-145-3p hsa-miR-1910-5p hsa-miR-363-5p hsa-miR-4668-3p hsa-miR-433-3p hsa-miR-9500 hsa-miR-939-5p hsa-miR-3614-5p
hsa-miR-379-3p hsa-miR-518f-5p hsa-miR-370-3p hsa-miR-6796-5p hsa-miR-1914-3p hsa-miR-548e-5p hsa-miR-877-5p hsa-miR-500b-3p hsa-miR-193b-3p hsa-miR-548ay-3p hsa-miR-4687-5p hsa-miR-3197 hsa-miR-4790-3p hsa-miR-6769a-5p hsa-miR-5001-3p hsa-miR-4635 hsa-miR-3913-5p hsa-miR-106a-5p hsa-miR-6822-5p hsa-miR-487b-3p hsa-miR-183-5p hsa-miR-2277-3p hsa-miR-2861 hsa-miR-4741 hsa-miR-29b-2-5p
hsa-miR-27a-3p hsa-miR-4467 hsa-miR-891a-5p hsa-miR-664b-3p hsa-miR-3119 hsa-miR-4268 hsa-miR-4787-3p hsa-miR-4662a-3p hsa-miR-378a-3p hsa-miR-210-3p hsa-miR-3150a-3p hsa-miR-150-3p hsa-miR-6134 hsa-miR-5000-5p hsa-miR-3606-3p hsa-miR-584-3p hsa-miR-6876-5p hsa-miR-30e-5p hsa-miR-4743-3p hsa-miR-4705 hsa-miR-654-3p hsa-miR-6819-3p hsa-miR-7852-3p hsa-miR-4800-5p hsa-miR-6124
hsa-miR-2110 hsa-miR-339-5p hsa-miR-199b-3p hsa-miR-216a-3p hsa-miR-15b-3p hsa-miR-466 hsa-miR-6786-5p hsa-miR-1252-5p hsa-miR-5589-3p hsa-miR-4438 hsa-miR-4804-5p hsa-miR-6893-5p hsa-miR-6891-3p hsa-miR-6846-3p hsa-miR-513c-5p hsa-miR-3529-5p hsa-miR-5703 hsa-miR-877-3p hsa-miR-548s hsa-miR-6806-5p hsa-miR-4764-3p hsa-miR-642b-5p hsa-miR-6728-3p hsa-miR-4297 hsa-miR-1178-3p
hsa-miR-6818-3p hsa-miR-5089-3p hsa-miR-431-5p hsa-miR-4677-5p hsa-miR-4457 hsa-miR-7155-3p hsa-miR-6777-5p hsa-miR-4486 hsa-miR-1915-3p hsa-miR-515-3p hsa-miR-542-3p hsa-miR-4519 hsa-miR-4704-3p hsa-miR-31-3p hsa-miR-764 hsa-miR-3139 hsa-miR-216b-5p hsa-miR-5581-5p hsa-miR-4308 hsa-miR-3201 hsa-miR-449b-5p hsa-miR-320a-3p hsa-miR-6848-3p hsa-miR-3160-5p hsa-miR-3192-3p
hsa-miR-6716-3p hsa-miR-526b-3p hsa-miR-513b-3p hsa-miR-126-3p hsa-miR-96-3p hsa-miR-7844-5p hsa-miR-29b-1-5p hsa-miR-141-5p hsa-miR-3938 hsa-miR-3151-5p hsa-miR-4783-5p hsa-miR-154-5p hsa-miR-548ad-5p hsa-miR-4659a-3p hsa-miR-6731-3p hsa-miR-4735-3p hsa-miR-6802-3p hsa-miR-5692c hsa-miR-6126 hsa-miR-6770-3p hsa-miR-3173-3p hsa-miR-6127 hsa-miR-6824-3p hsa-miR-2116-3p hsa-miR-7111-5p
hsa-miR-8056 hsa-miR-6751-5p hsa-miR-4756-3p hsa-miR-218-1-3p hsa-miR-5589-5p hsa-miR-193b-5p hsa-miR-6817-3p hsa-miR-4720-3p hsa-miR-5572 hsa-miR-3196 hsa-miR-485-5p hsa-miR-2114-5p hsa-miR-4653-3p hsa-miR-6805-5p hsa-miR-1324 hsa-miR-6744-5p hsa-miR-363-3p hsa-miR-6847-3p hsa-miR-6741-5p hsa-miR-184 hsa-miR-7106-3p hsa-miR-4747-5p hsa-miR-3616-5p hsa-miR-6873-3p hsa-miR-101-3p
hsa-miR-4796-3p hsa-miR-1306-5p hsa-miR-3682-3p hsa-miR-186-3p hsa-miR-6891-5p hsa-miR-4776-3p hsa-miR-4300 hsa-miR-6077 hsa-miR-369-3p hsa-miR-5681a hsa-miR-203b-3p hsa-miR-5197-3p hsa-miR-520e-3p hsa-miR-579-3p hsa-miR-6786-3p hsa-miR-6758-3p hsa-miR-4477b hsa-miR-639 hsa-miR-1-5p hsa-miR-4287 hsa-miR-155-3p hsa-miR-640 hsa-miR-6870-3p hsa-miR-3124-3p hsa-miR-8076
hsa-miR-194-3p hsa-miR-548am-5p hsa-miR-6516-5p hsa-miR-5186 hsa-miR-6769b-5p hsa-miR-25-5p hsa-miR-1260b hsa-miR-3613-3p hsa-miR-4999-5p hsa-miR-6803-5p hsa-miR-3177-3p hsa-miR-6742-3p hsa-miR-6771-5p hsa-miR-6883-3p hsa-miR-3692-5p hsa-miR-16-1-3p hsa-miR-6819-5p hsa-miR-6861-5p hsa-miR-3164 hsa-miR-655-3p hsa-miR-4503 hsa-miR-216a-5p hsa-miR-32-5p hsa-miR-5191 hsa-miR-302e
hsa-miR-548au-3p hsa-miR-6892-3p hsa-miR-4443 hsa-miR-379-5p hsa-miR-302d-3p hsa-miR-6862-5p hsa-miR-5009-3p hsa-miR-188-5p hsa-miR-7162-3p hsa-miR-7156-3p hsa-miR-3157-3p hsa-miR-6829-3p hsa-miR-196a-3p hsa-miR-522-3p hsa-miR-4709-5p hsa-miR-26a-2-3p hsa-miR-4769-5p hsa-miR-548j-3p hsa-miR-345-5p hsa-miR-8071 hsa-miR-4302 hsa-miR-211-3p hsa-miR-1178-5p hsa-miR-6854-5p hsa-miR-18b-5p
hsa-miR-548q hsa-miR-6800-3p hsa-miR-542-5p hsa-miR-6857-3p hsa-miR-376a-5p hsa-miR-4722-5p hsa-miR-4632-5p hsa-miR-6808-3p hsa-miR-760 hsa-miR-3622b-5p hsa-miR-6804-5p hsa-miR-503-3p hsa-miR-3612 hsa-miR-520c-3p hsa-miR-4289 hsa-miR-130b-5p hsa-miR-6821-5p hsa-let-7a-2-3p hsa-miR-7150 hsa-miR-1291 hsa-miR-6883-5p hsa-miR-4784 hsa-miR-4680-3p hsa-miR-2115-5p hsa-miR-106b-3p
hsa-miR-3682-5p hsa-miR-8082 hsa-miR-4763-3p hsa-miR-8065 hsa-miR-676-3p hsa-miR-3616-3p hsa-miR-7151-3p hsa-miR-452-5p hsa-miR-1202 hsa-miR-759 hsa-miR-645 hsa-miR-555 hsa-miR-558 hsa-miR-6807-5p hsa-miR-641 hsa-miR-337-3p hsa-miR-3680-5p hsa-miR-6855-3p hsa-miR-5698 hsa-let-7i-5p hsa-miR-6754-5p hsa-miR-6759-5p hsa-miR-5197-5p hsa-miR-603 hsa-miR-3975
hsa-miR-5706 hsa-miR-2681-3p hsa-miR-3944-5p hsa-miR-6779-5p hsa-miR-6720-5p hsa-miR-149-3p hsa-miR-6505-5p hsa-miR-34a-5p hsa-miR-155-5p hsa-miR-4726-5p hsa-miR-4252 hsa-miR-2278

microRNA set: Human T-cell leukemia virus 1 infection
